Organism: Homo sapiens
Source: Enrichr library Rummagene kinases
Set type: gene sets mined from supplementary tables of open-access papers
Resource: https://rummagene.com/

Genes (463):
SLC25A5 DCK PIGV ATP5MC3 KCNJ16 PDSS1 HACL2 SLC20A2 HMGCL KCNE3 KCTD10 SLC29A1 SMPD3 NDUFA7 SULF1 SLC15A4 RENBP COX7B PLCH1 PTGS2 PTGIS CHST6 MCOLN2 ST6GALNAC6 CYCS
DHRS3 SLC24A3 CHRNA10 AGPAT4 SLCO2A1 DIO2 CYB5A HS3ST1 HADH NUDT18 GNS CLYBL DPM3 KCTD6 NDUFS7 AHCYL2 FAH B3GALNT1 AGPAT3 CLIC4 TRPC1 PYGL ELOVL4 AOC3 MFSD8
P2RX2 TAP1 SCLY AK1 CYP4V2 ATP8B2 MAN2A1 PPOX MAN1C1 SLC5A6 SQLE FOLR2 ABHD8 NAT2 NDUFA8 SLC30A7 SDHD GSTP1 FOXRED1 GALM ACOT9 KCNS3 SLC39A9 GLRB SLC2A3
AKR1A1 PDE2A ATP6V1G2 ST3GAL1 ECHS1 ABHD4 RRM2 PDE1A NUDT6 IDH3A CHST14 PLCXD1 NAT14 GSTK1 SFXN4 MAN1A1 MOCS1 MGST3 ADCY5 ACAD9 ABHD10 MANBAL GSTM3 SLC6A12 NOS3
ATP2B4 MTHFD1 ST3GAL4 QDPR ALDH2 GYG1 SFXN2 ACADS FUCA1 COQ2 TPK1 ABO NDST1 SLC25A28 GCDH RPIA ITPA ENTPD1 UST SLCO4A1 NANS PIGN CHPT1 TGDS ETFDH
DEGS2 SUCLG2 OXSM TRPV2 SORD SLC25A22 PNPO SCN2A PIK3R2 PFKFB2 ADCY4 AGMAT PDE3A DHODH GYS1 VDAC3 TST BCHE GFPT2 CYB5B AUH ATP1A2 PTGES2 GPHN MANEAL
ALG9 UPRT GNPNAT1 FHIT COX5A SULF2 GPD1L SCN9A KCNA5 FDX1 GSTZ1 COX10 SLC38A2 QPRT CYP4X1 FOXRED2 SLC35D2 NDUFS3 MCEE DHFR SLC37A1 KCTD12 PON3 KCNMB1 ENPP5
MAN2A2 MTHFR ACO1 SLC35A3 ALG2 CDO1 SLC1A4 ME2 KCNMA1 LPL ACOX3 GSR MTHFD2 PDE6D MCCC1 INMT NOX4 GLT8D2 KCND2 ABCA6 PIK3R3 D2HGDH AKR1B1 ATP6V1E2 SLC33A2
ALG6 NUDT11 AGPAT5 ABCA8 PLA2G6 TYMS LTC4S COX15 CYP1B1 SLC61A1 PDXK FUT2BP POFUT3 ATP5PO DHFR2 EXT1 AQP11 MDH1 KCTD20 ALAS1 FCSK INPP4B SLC22A5 PGM1 BST1
DDAH2 DGAT2 SLC16A2 APEH SLC16A4 ATP6V1E1 KCNQ1 PDE7B PFAS COQ3 SLC12A9 SLC2A14 SV2A ACAD8 AASS GNE STARD5 CSGALNACT1 SLC22A15 GAD1 PKD2 KCNJ8 KCNMB4 ITPKA CACNB3
FH ALDH5A1 THNSL1 PDE9A FXN DHRS7B PAICS KHK ABHD14B ATP5PD GNPDA2 HSD11B2 CYB5R3 TAP2 CHSY3 NNMT STARD7 KCTD15 AK2 DGKQ CYBRD1 PDE12 ACSS1 CACNA1H CHST7
STARD8 CYC1 MGST2 ALDH9A1 SLC43A3 NME4 SLC25A15 SLC39A10 PIGG ABCB7 GLYCTK LYG1 TYRP1 GCH1 ATP5F1A UGCG ATP5PF PAPSS2 ATP6V0A2 SLC25A35 CACNA1E KL DHRS1 SCN4B GCNT1
AGPAT1 FMO2 SLC35A4 IDH3B GLOD5 NUDT10 SLC38A1 BLVRA DECR1 CHST1 GGT5 MICAL2 ALDH1A3 KCNE4 SI PIP5K1B SFXN1 CATSPER1 ACADSB IMPDH2 SOD3 EBPL FOLR3 FAAH IVD
GUCY1A1 HCCS CRLS1 COQ7 SLC25A17 GPX1 PAOX ETNK2 PDE8B PIGF DEGS1 CYP2R1 NMRAL1 GOT1 SRR GPX7 PGM2 DSE GSTO2 PANK2 NAT1 INPP5A IDS COXFA4L2 NME7
IDH2 CNDP2 SLC24A1 ATP13A1 CPT1C CACNA2D3 CHST3 DOLPP1 TPMT GUCY1B1 CHDH DPYSL3 NDUFA9 ALDH1L2 ATP5MC1 NPC1L1 ATP5F1B PGM5 ATP5PB SUCLG1 KCTD5 DHRS13 PCYOX1 CH25H IMPA1
ATP8A1 SLC6A8 PRPS2 SLC22A17 MANEA COX8A GLA ESD ACE2 GLOD4 MSRB3 EPHX2 GRHPR LIAS CKB SLCO3A1 ODC1 GSTM4 UQCRC1 SDHB MCAT PAM PI4K2A MMACHC GPX3
HACL1 AGL SDHA ABCA1 COQ9 PNPLA8 CHST5 MAOB GPT CA8 NMNAT1 AMT GART GAL3ST4 SLC12A4 CYP2U1 HSD3B7 PIGP CACNA1C TMLHE KCTD11 P2RX4 VKORC1 INPP5D MTHFD2L
ALDH3A2 AQP1 ENTPD6 CPT2 PGM2L1 DPYSL2 ADCY9 DHRS7 SLC27A2 CDA CHST10 NDUFS1 FUT2 NDUFB8 NIT1 GLS2 HIBCH SLC11A2 CBR4 SLC1A7 NT5E COX4I1 RRM1 COX7A1 GOT2
CATSPERB MMAA MGLL MOGAT2 GSS RYR2 ACYP1 CLCN2 PLCL1 ALDH18A1 PDHA1 GCAT MPST

Gene set: PMC9709214-DataSheet 2.xlsx-S6 HER2 And Metagene corr-Table S6 Correlation Of HER2 And Prognostic Relevant Metabolism-Related Genes ERBB2
Study: PMC9709214
